neurohypophyseal diabetes insipidus
Rattus norvegicus, Rat Genome Database disease ontology annotations

A central diabetes insipidus that is characterized by polyuria and polydipsia due to a deficiency in vasopressin synthesis and that has material basis in heterozygous mutation in the arginine vasopressin gene (AVP) on chromosome 20p13.

Identifier: DOID:12388
Synonyms: CDI; diabetes insipidus cranial type; Diabetes Insipidus, Neurohypophyseal Type; Diabetes Insipidus Primary Central; Diabetes Insipidus Secondary To Vasopressin Deficiency; Neurogenic Diabetes Insipidus
Parent terms: is a autosomal dominant disease; is a central diabetes insipidus; is a pancreas disease
Evidence codes: IEP expression pattern; ISO sequence orthology; ISS sequence or structural similarity

Genes annotated directly (2):
- Avp (arginine vasopressin): IEP PMID:18578860; ISO from OMIM; ISO from ClinVar PMID:10085151; 3 more
- Magel2 (MAGE family member L2): ISO from ClinVar PMID:25473036
